microRNA set: SMAD2
Species: Homo sapiens
Database: miEAA, NPInter mature

microRNAs (48):
- hsa-miR-302b-3p
- hsa-miR-200b-3p
- hsa-miR-31-5p
- hsa-miR-6884-5p
- hsa-miR-18b-3p
- hsa-miR-486-3p
- hsa-miR-302c-3p
- hsa-miR-433-3p
- hsa-miR-30d-3p
- hsa-miR-373-3p
- hsa-miR-340-3p
- hsa-miR-132-3p
- hsa-miR-200c-3p
- hsa-miR-494-3p
- hsa-miR-372-3p
- hsa-miR-429
- hsa-miR-520b-3p
- hsa-miR-324-3p
- hsa-miR-30a-3p
- hsa-miR-212-3p
- hsa-miR-302e
- hsa-miR-30b-3p
- hsa-miR-302a-3p
- hsa-miR-520a-3p
- hsa-miR-302d-3p
- hsa-miR-365a-3p
- hsa-miR-4676-3p
- hsa-miR-425-3p
- hsa-miR-30e-3p
- hsa-miR-18a-3p
- hsa-miR-606
- hsa-miR-520d-3p
- hsa-miR-155-3p
- hsa-miR-323a-3p
- hsa-miR-452-3p
- hsa-miR-543
- hsa-miR-28-3p
- hsa-miR-374b-3p
- hsa-miR-30c-1-3p
- hsa-miR-4735-3p
- hsa-miR-185-3p
- hsa-miR-892c-3p
- hsa-miR-497-3p
- hsa-miR-520c-3p
- hsa-miR-455-3p
- hsa-miR-520e-3p
- hsa-miR-652-3p
- hsa-miR-1264
